Set: 20877435-Table2
Species: Homo sapiens
Database: Harmonizome dataset GeneSigDB Published Gene Signatures
Study: PMID:20877435
Link: http://genesigdb.org/genesigdb/signaturedetail.jsp?signatureId=20877435-Table2
Set type: PubMedID
Association: gene-PubMedID associations by PubMedID of publication reporting gene signature
Measurement: association by data aggregation

Genes (20):
POU5F1 DES LAMC1 NR6A1 DNMT3B KIT GATA4 FLT1 CD34 GATA6 RUNX2 SOX17 CGB3 IFITM1 SERPINA1 GRB7 FN1 IL6ST CRABP2 NOG
